Disease: spinal muscular atrophy, Jokela type
Species: Caenorhabditis elegans
Database: Alliance of Genome Resources disease annotations
Description: A spinal muscular atrophy that is characterized by adult-onset of muscle cramps and fasciculations affecting the proximal and distal muscles of the upper and lower limbs and that has material basis in heterozygous mutation in the CHCHD10 gene on chromosome 22q11.
Identifier: DOID:0081356
Synonyms: SMAJ
Parent terms: is a autosomal dominant disease; is a spinal muscular atrophy
Evidence codes: IEA electronic annotation

Associated genes (1):
- har-1 (Hemiasterlin resistant protein 1): implicated via orthology, IEA based on CHCHD10 (Hsa), Chchd2 (Dme), MIX17 (Sce)
